NK T cell activation
Gallus gallus, Gene Ontology annotations

The change in morphology and behavior of a mature or immature natural killer T cell resulting from exposure to a mitogen, cytokine, chemokine, cellular ligand, or an antigen for which it is specific.

Identifier: GO:0051132
Synonyms: natural killer T cell activation; natural T cell activation; NK T lymphocyte activation; NK T-cell activation; NK T-lymphocyte activation; NKT cell activation
Parent terms: is a alpha-beta T cell activation
Aspect: biological process
Evidence codes: IBA biological aspect of ancestor; IEA electronic annotation

Genes annotated directly (1):
- LCK (LCK proto-oncogene, Src family tyrosine kinase): involved in, IEA

Genes annotated directly: involved in, IBA (23):
- BLEC1 (c-type lectin like 1, MHCB region)
- A0A8V0X6W0
- A0A8V0XA14
- A0A8V0XS33
- A0A8V0X4K5
- LOC121113333
- YLEC50 (c-type lectin like 50, MHCY region)
- A0A8V0XE51
- A0A8V0X6W5
- A0A8V0XU73
- BLEC3 (c-type lectin-like receptor 3)
- LOC121113331
- YLEC46 (c-type lectin like 46, MHCY region)
- LOC121106949
- LOC101747821
- YLEC44 (c-type lectin like 44, MHCY region)
- A0A8V0X6J6
- YLEC62 (c-type lectin like 62, MHCY region)
- YLEC8 (c-type lectin like 8, MHCY region)
- A0A8V0X4T0
- LOC121113327
- YLEC12 (c-type lectin like 12, MHCY region)
- YLEC53 (c-type lectin like 53, MHCY region)
